Disease: primary ciliary dyskinesia 52
Species: Drosophila melanogaster
Database: Alliance of Genome Resources disease annotations
Description: A primary ciliary dyskinesia characterized by laterality defects and mild respiratory symptoms due to subtle ciliary beating defects that has material basis in homozygous or compound heterozygous mutation in the DAW1 gene on chromosome 2q36.
Identifier: DOID:0070765
Synonyms: CILD52; DAW1-related disorder; primary ciliary dyskinesia 52, with or without situs invertus
Parent terms: is a autosomal recessive disease; is a primary ciliary dyskinesia
Evidence codes: IEA electronic annotation

Associated genes (1):
- CG7568 (uncharacterized protein): implicated via orthology, IEA based on DAW1 (Hsa)
